Disease: Ectodermal dysplasia with agenesis of maxillary lateral incisors and mandibular anterior teeth
Species: Homo sapiens
Database: Orphanet rare diseases and associated genes
Identifier: ORPHA:708036
Parent terms: is a Ectodermal dysplasia syndrome

Associated genes (1):
- KREMEN1 (kringle containing transmembrane protein 1): disease-causing germline mutation(s), PMID:27049303 PMID:28813618
